engulfment of apoptotic cell
Sus scrofa, Gene Ontology annotations

The removal of the apoptotic cell by phagocytosis, by a neighboring cell or by a phagocyte.

Identifier: GO:0043652
Synonyms: engulfment of apoptotic cell corpse; engulfment of cell corpse
Parent terms: is a phagocytosis, engulfment; part of apoptotic cell clearance
Aspect: biological process
Evidence codes: IBA biological aspect of ancestor; IEA electronic annotation

Genes annotated directly (4):
- THBS1 (thrombospondin 1): involved in, IEA
- XKR8 (XK related 8): involved in, IBA; IEA
- ADGRB1 (adhesion G protein-coupled receptor B1): involved in, IBA; IEA
- BECN1 (beclin 1): involved in, IEA

Genes annotated directly: involved in, IBA (4):
- MEGF10 (multiple EGF like domains 10)
- XKR4 (XK related 4)
- XKR6 (XK related 6)
- XKR7 (XK related 7)
